# ceratobranchial 5 primary tooth

Organism: Danio rerio
Source: Alliance of Genome Resources curated wild-type expression
Aspect: zebrafish anatomy

Is a multi-tissue structure composed of dentine, enameloid and tooth pulp that develops from the dental organ. These are the first teeth to develop.

Genes expressed here (3):
- fgf3 (fibroblast growth factor 3): (Hatching:Long-pec, RNA in situ) PMID:29777011
- vps4b (vacuolar protein sorting 4 homolog B): (Larval:Day 4, RNA in situ) PMID:27247351; (Larval:Protruding-mouth, RNA in situ) PMID:27247351; 2 more
- dlx2b (distal-less homeobox 2b): (Hatching:Long-pec, RNA in situ) PMID:29777011

Further genes annotated to more specific terms (21):
atp2b1a, bmp2a, bmp2b, bmp4, cyp26b1, dkk1b, dlx2a, dlx3b, dlx4a, dlx4b, dlx5a, eve1, fgf4, gja1b, itgav, itgb3b, lhx6a, lhx8a, pitx2, scpp5, sp7

Identifier: ZFA:0005851
Parent terms: is a ceratobranchial 5 tooth
Child terms with annotated genes: tooth 5V (10); tooth 4V (23); tooth 3V (10)
